microRNA set: positive regulation of striated muscle cell differentiation (GO:0051155)
Species: Mus musculus
Database: miEAA, GO Annotations indirect mature

microRNAs (15):
- mmu-miR-124-5p
- mmu-miR-126a-5p
- mmu-miR-1298-5p
- mmu-miR-17-5p
- mmu-miR-181a-5p
- mmu-miR-1912-3p
- mmu-miR-210-3p
- mmu-miR-344d-3p
- mmu-miR-344e-3p
- mmu-miR-410-3p
- mmu-miR-425-5p
- mmu-miR-664-3p
- mmu-miR-669a-3-3p
- mmu-miR-669a-3p
- mmu-miR-669o-3p
